Organism: Homo sapiens
Source: Alliance of Genome Resources disease annotations
Evidence codes: IAGP association of genotype and phenotype; IEA electronic annotation; IEP expression pattern

Associated genes (18):
- ADCYAP1R1 (ADCYAP receptor type I): implicated via orthology, IEA based on adcyap1r1a (Dre)
- ANK3 (ankyrin 3): implicated, IAGP PMID:23796624
- BAX (BCL2 associated X, apoptosis regulator): marker via orthology, IEA based on Bax (Rno)
- BCL2 (BCL2 apoptosis regulator): marker via orthology, IEA based on Bcl2 (Rno)
- BDNF (brain derived neurotrophic factor): implicated, IAGP PMID:23319005 | marker via orthology, IEA based on Bdnf (Rno)
- CASP12 (caspase 12 (gene/pseudogene)): marker via orthology, IEA based on Casp12 (Rno)
- CASP9 (caspase 9): marker via orthology, IEA based on Casp9 (Rno)
- GRIN2A (glutamate ionotropic receptor NMDA type subunit 2A): marker via orthology, IEA based on Grin2a (Rno)
- HSPA5 (heat shock protein family A (Hsp70) member 5): marker via orthology, IEA based on Hspa5 (Rno)
- IL2 (interleukin 2): marker, IEP PMID:21714072
- MDM2 (MDM2 proto-oncogene): implicated via orthology, IEA based on Mdm2 (Rno)
- NR3C1 (nuclear receptor subfamily 3 group C member 1): marker via orthology, IEA based on Nr3c1 (Rno)
- NTRK2 (neurotrophic receptor tyrosine kinase 2): marker via orthology, IEA based on Ntrk2 (Rno)
- OPRM1 (opioid receptor mu 1): implicated, IAGP PMID:22143634
- PDIA3 (protein disulfide isomerase family A member 3): marker via orthology, IEA based on Pdia3 (Rno)
- SIGMAR1 (sigma receptor chaperone 1): implicated via orthology, IEA based on Sigmar1 (Rno)
- TPH2 (tryptophan hydroxylase 2): marker via orthology, IEA based on Tph2 (Rno)
- WFS1 (wolframin ER transmembrane glycoprotein): marker via orthology, IEA based on Wfs1 (Rno)

Disease: post-traumatic stress disorder
An anxiety disorder which results from a traumatic experience that results in psychological trauma.
Identifier: DOID:2055
Synonyms: acute post traumatic stress disorder; chronic post traumatic stress disorder; delayed onset post traumatic stress disorder; post-traumatic neuroses; posttraumatic neuroses; posttraumatic stress disorder
Parent terms: is a anxiety disorder; is a acute stress disorder
